Organism: Rattus norvegicus
Source: Alliance of Genome Resources disease annotations
Evidence codes: IEA electronic annotation

Associated genes (2):
- Dysf (dysferlin): implicated via orthology, IEA based on DYSF (Hsa), Dysf (Mmu)
- Vdr (vitamin D receptor): marker via orthology, IEA based on VDR (Hsa)

Disease: autosomal recessive limb-girdle muscular dystrophy type 2B
An autosomal recessive limb-girdle muscular dystrophy that has material basis in homozygous or compound heterozygous mutation in the gene encoding the skeletal muscle protein dysferlin (DYSF) on chromosome 2p13.
Identifier: DOID:0110276
Synonyms: LGMD2B; LGMD3; limb-girdle muscular dystrophy due to dysferlin deficiency; LIMB-GIRDLE MUSCULAR DYSTROPHY, TYPE 2B; Muscular dystrophy, limb-girdle, type 3
Parent terms: is a autosomal recessive limb-girdle muscular dystrophy
